Gene list: deoxycholic
Species: Homo sapiens
Database: Harmonizome dataset GeneRIF Biological Term Annotations
Set type: biological term
Association: gene-biological term associations from literature-supported statements describing functions of genes
Measurement: association by literature curation

Genes (9):
- AREG (amphiregulin)
- BMP4 (bone morphogenetic protein 4)
- CEBPA (CCAAT enhancer binding protein alpha)
- DDIT3 (DNA damage inducible transcript 3)
- EGFR (epidermal growth factor receptor)
- HSD11B2 (hydroxysteroid 11-beta dehydrogenase 2)
- NR3C2 (nuclear receptor subfamily 3 group C member 2)
- PTGS2 (prostaglandin-endoperoxide synthase 2)
- RELA (RELA proto-oncogene, NF-kB subunit)
